Organism: Homo sapiens
Source: miEAA, GO Annotations mature

microRNAs (4):
- hsa-miR-208a-3p
- hsa-miR-33a-5p
- hsa-miR-34a-5p
- hsa-miR-379-5p

microRNA set: triglyceride homeostasis (GO:0070328)
